LINC01103
Homo sapiens, Enrichr library lncHUB lncRNA Co-Expression

Set type: genes whose expression correlates most with the named gene across public RNA-seq samples
Resource: https://amp.pharm.mssm.edu/lnchub/

Genes (100):
CRMP1 PCDHGA8 SV2A LRRTM4 PCDHGA6 KCNJ10 DNER PLXNB3 APBB1 FAM181B LRRC4C ADGRB3 GDAP1L1 CMTM5 PHLPP1 PCDHGA10 GRIA4 MAP2 SMIM18 JPH4 GPR158 KIF3C UNC79 GPR162 RUFY3
NRXN2 PCDHGA12 PCDHGA4 PCDHGC3 IGSF11 BRSK2 PDZD4 RFTN2 KIAA0408 PCDHGC5 SEZ6L SERP2 LSAMP SEPTIN3 PHYHIPL ACTL6B PCDHGA3 NALF1 PCDHGA2 NAP1L3 PCDHGB2 PCDHGA7 NIM1K NCAM1 PCDHGA5
ADGRA1 PCDHGB5 LHFPL4 RNF112 CACNG2 PCDHGA9 PCDHGB4 PCDHGB7 ASIC1 LRRTM2 YPEL4 PCDHGB3 DPP6 PCDHGA11 GRIK2 UNC80 MYT1 PCDHGA1 GDI1 PCDHGB6 MAST1 NRSN1 ADAM22 CCNI2 KCNQ2
ASTN1 SMIM45 GNAO1 ATCAY DDX25 PCDHGC4 CDK5R1 B3GAT1 TSPAN7 CSPG5 SLAIN1 PPP2R2B PCDHGB1 EFR3B FXYD6 ZDHHC22 REEP2 KIF3A MAPK8IP1 TRIM9 GPR173 CLASP2 APC2 LASP1NB ASIC4
